Vasopressin receptor (VR)
Therapeutic Target Database, successful target

Synonyms: Human vasopressin receptor

Drugs by highest clinical status
Approved: Desmopressin (modulator)
Phase 1: BR6819 (antagonist); SKF-105494 (modulator); BAY 86-8050 (modulator)
Terminated: F-992 (agonist)
